Organism: Homo sapiens
Source: Harmonizome dataset HuGE Navigator Gene-Phenotype Associations
Set type: phenotype
Association: gene-phenotype associations by automated GWAS curation
Measurement: genetic association by text-mining

Genes (162):
HSPA6, SERPINH1, IL6, IL2, GSTP1, TSHR, PTGER3, CXCR1, TLR2, CRH, SERPINE1, NFKB1, COL5A2, IL18, CRHBP, IL10, ADRB2, TREM1, MMP9, NOD2, XRCC3, IL1RAP, PPARG, ERCC2, IL1R2,
NR3C1, PON1, TPMT, CYP2D6, CTLA4, PTGS2, CCR9, TNFRSF1A, SCNN1A, SUMO4, XRCC2, TLR9, IL1A, APEX1, PGRMC2, IL2RA, ATM, VEGFA, HSPA1L, IL13, FCGR2A, MBL2, HLA-DRB1, KL, PLA2G4A,
MMP2, IL10RA, ACE, MOK, IL1R1, IL15, IFNG, SLC23A1, EDN2, PTPN22, ABCC6, DHFR, PNPLA1, FASLG, PTGS1, COL1A2, F7, NLRP2, HSPA4, TRAF2, CD14, NFKBIB, IL4, TGFB1, PTGER2,
COL1A1, IL6R, IGFBP3, TIMP4, MTHFD1, TLR7, TCN2, TP53, CYP19A1, HLA-C, SCGB1A1, GSTO2, IGF1, NOS3, ADH1B, EGFR, CRP, CCND1, COL5A1, GSTO1, CCL8, NFKBIA, PON2, CXCL8, PGRMC1,
CYP1A1, MMP1, POMC, CDKN1A, EGF, NAT2, HSPA14, FCGR3A, GSTT1, HSPA1B, SLC6A4, AS3MT, MMP8, TNFRSF1B, F5, CBY1, IL1B, HSPA1A, XRCC1, COL3A1, NFKBIE, MTHFR, HLA-B, IL5, TIMP3,
PTCRA, IL10RB, NAT1, CRHR1, IL2RB, TLR4, FAS, PTGES, MDM2, CRHR2, HLA-A, HSD11B1, NFKB2, IL23R, CCL2, CBS, ADH1C, F2, GSTM1, CCL3, PLAT, IL12RB2, FLG, UGT1A1, EPHX1,
IL1RN, PAFAH1B1, TLR3, TLR8, PTGFR, LST1, MMP3, PGR, IL4R, EPHX2, TNF, KRAS

Set: Skin Diseases
